Regulator: HOXC13 (homeobox C13)
Species: Homo sapiens
Database: RegNetwork

Targets (4):
- DSG4 (desmoglein 4)
- ELF1 (E74 like ETS transcription factor 1)
- MEIS1 (Meis homeobox 1)
- SPI1 (Spi-1 proto-oncogene)
